Organism: Mus musculus
Source: MSigDB 2026.2.Mm, Mammalian Phenotype Ontology

Members (54):
Atp2c1, Fyco1, Fkbp10, Srl, Chmp2b, Gdap1, Tlr2, Dmpk, Atl1, Sypl2, Vps54, Aars1, Stub1, Rapgef4, Cisd2, Obscn, Umod, Reep1, Mtmr14, Cacna1s, Col6a3, 1600014C10Rik, Trip11, Ccpg1, Casq1,
Klhl31, Camk2d, Magi2, Ryr2, Lman1, Sidt2, Cert1, Mto1, Trdn, Abcg2, Casq2, Dmd, Kcnd3, Tardbp, Rhbdd1, Copg1, Dnajb9, Plp2, Grn, Cmya5, Sec16a, Ryr1, Jph1, Muc2, Col1a1,
Col8a2, P4ha1, Vcp, Ank1

Gene set: MP_ABNORMAL_ENDOPLASMIC_RETICULUM_MORPHOLOGY
any structural anomaly of irregular network of unit membranes, visible only by electron microscopy, that occurs in the cytoplasm of many eukaryotic cells
Exact source: MP:0009378
